regulation of mitochondrial membrane permeability
Drosophila melanogaster, Gene Ontology annotations

Any process that modulates the frequency, rate or extent of the passage or uptake of molecules by the mitochondrial membrane.

Identifier: GO:0046902
Synonyms: regulation of transport across mitochondrial membrane
Parent terms: is a regulation of membrane permeability
Child terms with annotated genes: positive regulation of mitochondrial membrane permeability (2); negative regulation of mitochondrial membrane permeability (2); regulation of mitochondrial outer membrane permeabilization involved in apoptotic signaling pathway (1); regulation of mitochondrial membrane permeability involved in apoptotic process (2); regulation of mitochondrial membrane permeability involved in programmed necrotic cell death (1)
Aspect: biological process
Evidence codes: IBA biological aspect of ancestor; ISS sequence or structural similarity

Genes annotated directly (3):
- Ant2 (Adenine nucleotide translocase 2): involved in, IBA
- sesB (stress-sensitive B): involved in, IBA
- Spg7 (Paraplegin): involved in, ISS

Further genes annotated to more specific terms (5):
CG14130, yip2, Miro, sra, Tango9
